Organism: Sus scrofa
Source: Gene Ontology annotations
Aspect: molecular function
Evidence codes: IBA biological aspect of ancestor; IEA electronic annotation

Genes annotated directly (1):
- METTL23 (methyltransferase like 23): enables, IBA; IEA

GO term: histone H3R17 methyltransferase activity
Catalysis of the reaction: S-adenosyl-L-methionine + (histone H3)-arginine (position 17) = S-adenosyl-L-homocysteine + (histone H3)-N-methyl-arginine (position 17). This reaction is the addition of a methyl group to the arginine residue at position 17 of histone H3.
Identifier: GO:0035642
Synonyms: histone methylase activity (H3-R17 specific); histone methyltransferase activity (H3-R17 specific); histone-arginine N-methyltransferase activity (H3-R17 specific); histone-H3R17 methyltransferase activity
Parent terms: is a protein-arginine N-methyltransferase activity; is a histone H3 methyltransferase activity
